Organism: Homo sapiens
Source: Harmonizome dataset Heiser et al., PNAS, 2011 Cell Line Gene Expression Profiles (part 1 of 2)
Set type: cell line
Association: gene-cell line associations by differential expression of gene across cell lines
Measurement: gene expression by microarray

High expression (2030):
PHACTR1, BTG1, TMEM164, PAXIP1, IL20, PLA2G2D, SLA, PAGE5, MLXIPL, ABCB1, PEX5L, LIN7A, ABHD12B, PAGE2, CD52, LHFPL5, EMX1, CACNA2D1, CST9, STXBP5L, MORC1, ZNF676, BAG3, SLITRK1, IGSF11,
AQP1, INPP5F, FGF9, GRPR, SDK2, LONRF2, LGI1, PDZK1, ROBO2, CHGA, ZNF41, HBA1, DCDC2, ZBTB40, ZNF208, RBM11, KLRC3, PTPRQ, CD47, MTMR7, MPPED2, SOCS1, SLC35A2, NDP, CSAG1,
PRDM6, GATA4, ABCC13, GRID2, NDUFB11, NIN, SPMAP2, AP1S2, SYTL5, CHD7, CRY2, HERC1, STARD5, SUSD3, VCF2, SNX1, ANKRD6, SLC19A2, NMNAT1, RHOBTB3, TRIM32, ARAF, ATP6AP2, CST11, LUC7L,
CYP19A1, ABCB9, SRC, GLRX5, KCNK12, ENDOD1, FRMD8, CST9L, MOCS2, DGKZ, A4GALT, CA11, TMEM64, PITPNC1, SFXN5, POF1B, FRS2, MEF2B, VCF1, GNB4, RAB40C, MAP6D1, BCL2, GPR158, SNX10,
VPS8, PLEKHH1, THUMPD1, NEB, PRKCZ, SYNPO2, BMPR2, CLEC16A, CDON, ZNF14, ERCC4, RP2, ABAT, LGR4, RBM45, CSAG4, ZNF81, INTS12, AGMAT, IL24, CTAG2, NXT2, LSM4, BLTP1, DCAKD,
DEPDC4, RABL3, ASTN2, SERTAD1, ZNF345, WNT4, B4GALNT3, TNS1, MYLIP, CCDC22, PLCD3, GSTCD, RBM10, IFT122, MAGEA12, PPA2, NTAN1, MRTFB, ZNF283, PRDX1, DDHD1, MMP16, UXT, PTPRJ, GNPTG,
CELSR2, DIRAS1, EGR3, DYNLT3, MPP3, GULP1, SEMA4C, UTP18, C1QTNF6, ZNF75A, NCBP2, CDV3, COPE, SUPT4H1, ACTR6, NT5DC3, CCDC97, ZNF417, ELAPOR2, GRIPAP1, CSAG2, PEX6, NDUFAB1, PITPNM2, SYAP1,
CLPS, BPNT2, RPGR, IFT57, CETN2, COX4I1, MAST4, ANKRD39, ZNF430, HECW2, RPS6KA6, RPS6KA3, SCYL2, NDUFA12, KBTBD4, UBL3, JARID2, DNASE1L1, POLR3K, MFSD8, WWC3, SLC1A2, HCFC2, MED14, ZCCHC17,
ABHD2, DNASE1L2, CDH18, POLR2G, OSBPL8, SUDS3, NKAP, ZNF211, CPNE3, TCFL5, SGMS1, STUB1, MAN1A1, ZNF681, MID1IP1, MAPT, ADCY9, ZNF101, ZNF552, IL17RB, CCDC57, ZNF100, PPP1R12A, RAB19, BRWD1,
SCUBE2, STXBP4, NUBP1, PNPLA3, OR52E6, POP1, CCR4, CDKL2, CDC34, SLC44A1, OSGIN2, USP9X, APOOL, GPKOW, PSENEN, PEF1, SETD7, ETNK2, NPNT, FUNDC1, PIN4, ZBTB2, CALCR, NGFR, SLC9A7,
COL12A1, ZNF17, ZNF263, RBBP8, THAP2, FECH, ZNF706, WDR20, ZBTB10, TDG, RIDA, STK3, ZNF772, JAK1, DOK7, DAGLA, LIN37, OTUD6B, ADIPOR2, UBE2I, RHBDF2, ZNF493, LAMP2, AHNAK, MBOAT1,
TRIM55, INE1, BBS12, ADAMTS20, MCEE, ITPK1, COG1, CLIC3, MARF1, MATN2, XG, ZNF549, GPR37L1, MAGEA3, FUNDC2, TMC3, BBS10, BMPR1A, RET, OR52N1, TSR2, USP15, ARHGEF12, NRIP1, ARL6IP1,
UPF1, ZNF674, DPM2, CCL28, SYMPK, MON2, EGR2, THRSP, PNMA5, MAGEA8, HAVCR2, OR4N4, GRIA2, ZNF429, IGSF1, HSD17B10, EPS15L1, NPY1R, SLC26A1, RAPGEFL1, NPEPPS, PHF20L1, ZNF776, SFRP4, NDUFA13,
MAGEA1, MAGEA6, ELL, UBQLN2, RBP7, FKBP4, MAGEA2, TTC14, RUNDC3B, SLC10A3, ZNF586, SLC25A14, GINS2, LRRC1, ROCK1, VPS13B, PCDHA7, CNNM4, PRPF39, ZNF234, TEX2, DENND4C, ESR1, STS, SEPTIN9,
RAB40B, PPIC, NEDD1, MBTD1, OR4Q3, ZNRF2, AGBL1, PGRMC2, SPAG17, ZNF419, OR8G1, SLC25A39, SNN, FYTTD1, RBM24, OR52E8, YTHDF3, LMAN2L, PCDH7, SNRPD2, C1GALT1C1, SLC27A1, P2RX4, ZNF235, MRPS23,
ATP7B, COX7B, ZBTB11, AKR7A2, MCTS1, ZNF548, WDR13, TMEM120B, ZNF226, ZNF236, EPHA8, ANKRD2, UBE2NL, ZFYVE21, PGS1, FOXK2, GGH, VEZF1, PIGX, ARL1, ZNF224, ZNF567, MINDY1, ZBTB33, SPG21,
VPS29, PSMD9, TESK2, SNX30, ZNF143, MPP2, POU6F2, AP2A1, ACAD8, PIM2, NUDT4, MEGF9, PDCD10, CYP4F22, EFHD2, TUBA8, COX6A1, MANEAL, ARMCX2, CA12, SMOC2, VPS36, ZNF85, TRAPPC6A, NIPSNAP3A,
LEMD3, KCNK5, SEC24B, FAM234A, PLA2G12A, TRIAP1, TBCCD1, RAB22A, AP3M1, ZNF449, ATP13A1, LAPTM4B, SMC1A, ING2, SEPTIN8, OTOR, PGLYRP2, BCAP31, ZNF543, GAPVD1, PSMD10, SERTAD3, ATP6V1B1, SNX24, RAB21,
DNAJA3, RSPRY1, MKS1, FARP2, ATG2B, UBE2D1, PGLS, KIF26B, MORN1, SIDT2, TBC1D9, ZNF576, OR52N5, CASQ2, CRADD, TRAK2, RPS21, MGAT4A, UBTD2, BRCC3, ZNRF1, FANCM, RGS10, TCF7L1, GEMIN8,
KLRC2, WNT8B, TMEM9B, PSME2, YTHDF1, ZNF416, HMGN2, FAM133B, KCND1, EEA1, UBE2N, OR2D2, LAS1L, XRCC1, GNPTAB, ATP5PD, RASSF7, DPY19L4, GIMAP2, MTHFR, DDX3X, TRAFD1, ST3GAL2, DDX5, ZNF626,
HUWE1, MTHFSD, MAP3K14, AGBL2, DNAJC19, NAB2, SYTL4, SLC66A1, GDPD5, INTU, HGD, DSTN, ZNF550, EMP2, UBTF, ACSS1, LMCD1, PAIP2, PSMD8, CCNL1, ZNF573, COX6B1, PARL, KLF10, VRK3,
ANAPC11, CCDC120, TMEM186, SDC2, CEP68, ZMYND10, CTR9, NGLY1, PSME1, NLGN4X, SPINT2, DTNBP1, WBP2, ZNF79, NAT2, HSPB8, POLR2K, TMEM38B, ATP6V1C1, ZNF107, ZNF257, ELF2, ECE1, PAK2, MARCHF8,
FBXO3, ABCA5, EPDR1, ZFP30, EPS15, PCDH19, OR4M2, TOR1B, DNAAF11, OR4M1, CXCL14, DAB2, FAM3B, UGCG, RUBCN, ZNF773, ANKRD26, RAG1, ITGB5, SENP5, TSC2, TSC22D2, RSAD1, GSK3A, UBFD1,
MAPK14, MED13, PCDH10, ATP5MK, ZNF671, ALMS1, OLFM1, CFAP184, ZNF600, ZNF253, PRKAR1A, SNX22, ARMCX6, UBR5, ZNF146, RAB33B, HELZ, EXOSC5, NDUFC1, PPP1R7, NFATC3, SCOC, ZNF506, CD36, GSPT1,
TOM1L1, HOXD8, SRGAP1, TFAP2C, PDPK1, SLC25A3, PKP4, ACSM3, MTCH2, GABARAPL2, NRIP3, ZNF185, GNL3L, AKR7A3, SATB1, MRPS7, ACVR2B, IL18BP, NAGK, VANGL1, BCKDHA, ZNF233, ZNF782, CATSPER2, RPS20,
ZNF418, HDAC8, ZNF273, STAT5B, RNF13, GLUL, RIPK2, SLC38A12, LSM14A, DCTN5, NDUFS3, RPL38, EPHA6, PEPD, ZNF708, IPMK, OSR2, ZNF420, TRIM9, CSNK1G3, NDRG4, ZNF229, VBP1, CLIC2, PIGQ,
XYLB, ATP6V1G1, WNK1, FLYWCH2, METTL2B, HEYL, TMEM160, OSGIN1, CYP4B1, CAND1, PLEKHF1, ZNF383, TBK1, DNAJB14, ZNF461, BBX, PPP1R13B, SENP7, SENP2, ZNF606, USP13, DYNLL2, ACTR10, SLCO4C1, FAM8A1,
TTC5, BRI3BP, ACBD5, RBMX2, STRBP, PGR, AFMID, OGFOD2, ZNF134, WDSUB1, STXBP1, NR6A1, TBCB, ARL3, PRRG2, ATP6V0C, RMND5A, MAP1S, MAPKAPK2, CAMKK2, NOL11, PAIP2B, ZNF91, COIL, CCDC47,
ZNF30, PDXDC1, DOCK1, RBM4B, KRR1, AMFR, C5AR1, ZNF615, PHF21A, PUS1, RABGEF1, DRC9, KCTD2, GNAT3, TBX2, CYLD, API5, NDUFB5, LZIC, DHX34, LMLN, RMND1, PCDHA8, FXYD6, TERF2IP,
BAIAP3, CITED1, MICAL2, SPAG9, IFNAR1, KLHL28, ARFGEF1, HOOK1, CYB561D1, INTS8, ABCC5, DLG1, PDCD4, PHC3, ZNF805, SIAH2, VRK1, IQCN, LSM6, NDUFV3, HMGN1, SNX16, PLCXD1, VAMP1, HSD17B1,
ANKRD50, TMEM131L, PON3, ARID3C, SYNPO, GPI, SERPINF1, USP37, SHOC2, UBN1, PIP5K1C, TMEM168, ZNG1C, POP5, KCNMB3, TPBG, GIT2, HYCC2, FAHD1, GCA, ZNF256, ZBTB26, VPS37C, NBN, RAB11A,
ZNF529, ST20, DUS1L, ZNF507, PIP5KL1, OPA1, KLHL11, POLG2, DCP2, GNS, GTF2E1, KBTBD3, FAM9C, ZNF547, LDOC1, ALKBH3, ABI3BP, IQUB, TBC1D24, OR51T1, TPD52L1, GATAD2A, SMYD3, TP53INP1, DDX42,
CCNT2, DMTF1, ZNF43, PTP4A2, EIF4EBP2, AIFM1, SLC6A12, ATP6V0A1, E4F1, STX4, KCTD6, ZNF431, TMEM144, ARID4A, BAG5, TFF1, CASQ1, MFN1, ZNF582, ZNG1E, ABCA4, DPP8, SLC40A1, CIRBP, CENPT,
CCNE2, SNRPF, CLCN5, TMEM141, ITM2A, MED30, ENY2, HECTD3, CDC42, UBE4B, ZNF160, CASP2, UBE2O, RBM12B, ARMC9, RCAN3, ACE, NBL1, XK, OR8K5, ZNF551, MPHOSPH9, RALGPS2, H2BC5, TMED2,
ZNF155, GEMIN7, FKBP3, MRPS16, TRAPPC4, ANXA7, ZNF526, KITLG, CNR1, TGS1, METTL9, PRPF6, CNTNAP5, PTRH1, TIGD7, DDX49, ZNF222, DHFR2, EIF4A2, SORL1, RPS4X, MRPL34, ATG16L2, KIAA2013, TENT5C,
DIS3L2, TSPYL5, SPEF2, GYG1, ZNF404, ZNF530, LCMT1, NBPF15, SLC7A2, PRKAR2B, CCDC34, CRYZL1, ZNF432, CORO7, ZFP14, VEZT, KIF3A, PECR, ANKRD46, PTPN21, WAPL, ARRDC4, CACNA1D, H2AC25, NBPF8,
IFT54, ANKRD40, ZNF180, YY2, PPP4C, ATP6V1H, YY1, ZNF738, IL19, NDUFB6, CHCHD7, PPP2R3A, CISD1, SETD3, TMTC3, DBP, ZNF682, NEBL, HSPB1, GLS2, VPS13C, P2RY13, ELP4, SPIN3, ZNG1A,
ZNF347, SSTR2, PPP2R1A, ARL2BP, MRPL28, DCUN1D1, CABLES2, LMO3, ZNF512B, MBTPS2, ZNF460, SH3BP5, CLPTM1, MARK3, NAT1, ZNF793, NBPF14, SLC26A3, ANKRD36, KIAA1217, DAAM1, KCTD15, ADRM1, EEIG1, ZNF26,
HPCAL1, COX11, RB1CC1, UQCRB, COX6C, SCGB3A2, PPM1J, CNTNAP4, KLHL26, ISOC1, ATP6AP1, OR52H1, IDH3G, CHM, DPP9, RNF113A, CDC42EP4, HIBCH, LACTB2, EFHC2, CSNK1G1, MBD4, TM2D1, AKNA, RRM2B,
RAD54B, GPS1, TINF2, MGAT3, SUSD2, TMPO, TMEM147, PMCH, APEX2, NSMAF, XYLT2, GSN, RETREG2, APIP, CRYGS, CCDC110, STK31, OAZ2, STRA13, CGNL1, NAP1L4, LDLRAP1, UBQLNL, STRA8, KCTD13,
ARHGAP10, LRCH3, BCOR, XRRA1, GMEB2, ZNF92, ASB13, AAMP, LYRM1, PEBP1, WDR45, GZMK, MFSD1, OFD1, B3GALNT1, DIDO1, MTF1, CRTC1, DYRK1A, MAGEA10, BARD1, NUDT3, ATP13A2, CBLN1, ZNG1B,
FEM1B, NAPB, PSMA3, RNF181, NLGN4Y, ZNF574, ELL3, NEK5, PWWP3B, NKTR, PAWR, OPRD1, LDAF1, RAPGEF1, KRT32, OTUD5, ATP6V1A, MBIP, YIF1B, TMED4, KMT5A, USF2, NME1, MPND, ZBTB3,
RCC2, WFS1, SYT5, BCL2L12, CDK9, FAM89B, ST8SIA4, PLXND1, INPP4B, DISP2, RPL30, PPM1A, COX7C, NBPF10, GNA13, GNGT2, NUP37, CXXC5, FLACC1, KIF12, ZNF675, MRPL53, PTGES, EP400, RSRC1,
PCDHB1, YWHAZ, CCT2, KLK12, DMXL2, WDR53, SAFB, CAPRIN1, CHD9, ELF5, H2BC26, CSPG5, RAB11FIP4, TSPAN15, PCDHA3, ELK1, SYNJ1, UBL4A, CREBBP, PSMD12, CCDC6, TMEM79, RAB11FIP3, USP11, CD34,
ZNF304, CYRIA, ZNF664, KCNQ5, POP4, ZNF583, DCTN3, XKRX, PAQR6, ELOVL2, ARPC5L, HEATR4, NHERF1, SLC37A3, MSI2, CD99, ZNF470, PCDHA2, ABCA2, ANAPC5, CTAG1B, TRAM1L1, SLC35E2A, GPR137B, UTP14A,
FAM110B, PIGN, FAABTP, FGF13, CAPZB, MRPL58, MYO5A, ARPC3, CHCHD1, PPIA, ZNF2, OR8A1, BPTF, RAB2A, DNAJC16, SEPTIN2, ZNF544, GTF3C1, TOB1, NRG4, VEPH1, MED28, CROT, RBM3, MKRN1,
ZNF718, PNMA1, TMEM68, IGSF5, PACSIN1, CFDP1, LSG1, TMPRSS11E, BOLA2, TMEM67, ADHFE1, CTPS2, DDB1, USP7, NR2C1, IFNAR2, PRORP, HSDL1, SLC38A1, IGLV3-27, SYDE2, RAE1, ZNF398, UQCRFS1, AP3S1,
CAPNS1, ZNF66, ZNF571, NUP153, CKAP2, USP28, ZNF761, TSGA10, PIGH, CSNK1D, MUC8, PIK3R2, CARHSP1, NSF, TDRD1, PRKCE, TMEM187, ISOC2, NSDHL, CCNJL, FBXO9, EARS2, VAMP8, IFT70A, NOAZFP,
RGS3, ZNF84, DNAJC6, TBC1D7, REEP5, XAGE1B, OR8G2P, OSBPL9, FAU, SH3GLB2, ZNF766, NEDD4L, PCDHB3, GATA5, BCL7A, VIRMA, PSG4, NLRP2, PDCD7, ZNF471, MAGEB2, ATRX, RPL6, PRPF31, RBM42,
ZNF607, HEXD, EAPP, TMEM41A, ZNF436, IQCH, B3GALT5, TIGD6, HAGH, ZNF540, KCNJ3, ZNF334, LSM3, CAMK2B, CSPP1, ZNF597, ARHGDIG, TMT1B, ABCA13, SNX2, ADAMTS1, DICER1, KRT80, FCSK, RGL3,
PLEKHH3, ZNF765, PGM5, GRHL2, CDIPT, MAST3, NOL7, CLTC, MRPS34, FNBP4, DLC1, SLC2A8, RTN3, BAIAP2, GPATCH1, COMMD9, NOMO2, TUBD1, XPA, ZMYND11, COG7, RXYLT1, FAM120A, PAPSS1, NAP1L2,
ZNF56P, FBXO16, USP8, ZNF350, SLC7A6OS, GCSH, RCOR1, POLR2I, GPR173, ZNF479, DERL1, ARMCX1, ZNF366, TMEM14B, SLC43A1, ANAPC10, CSTF1, CNOT2, SLC66A3, LDB1, NDUFA10, PPP3CB, FBH1, KCTD5, ZNF367,
INSM1, SPDYC, SRP54, NUDT21, TMEM41B, SMARCD2, CACNG1, CRIPT, DYNLRB2, TDH, PRPF18, MRPL14, RBM43, ABCF3, DOK4, MAP3K2, BEX5, ANKRD13A, LHFPL6, CEP135, NUCB1, ZNF649, SV2A, NCOA2, NUDT5,
TMEM169, MAP3K3, COPS5, NOMO3, GPR21, ATP5F1E, H2AC6, AKTIP, ST8SIA6, HSD11B2, SGK2, SPSB1, CBX2, PCLAF, ACP5, PCLO, ZNF227, BRAP, UTP20, SHTN1, ZNF609, ERN1, FSD1L, ATP2B1, ZNF701,
SPOP, SLC15A2, CDC42BPB, GAPDH, CYB561, OR1N1, NOD2, ZNF331, S100A10, BTBD7, CHMP4A, MYNN, RAP2C, HEATR5A, SLC25A42, TMEM50B, KRIT1, RBM8A, ZNF260, CCDC59, PRDM10, VPREB3, NEDD8, HMOX2, KIFBP,
FBXO36, TIPE1, CASZ1, GPRASP3, ZNF428, SLC4A10, CHMP2A, BGN, SAE1, FRG1, RLN1, PIGM, ADGRG1, LAPTM4A, SIVA1, RNF139, INTS2, RTKN, MAP4K5, IPO11, RAB18, OR2B6, BMPR1B, H2AC20, LMX1B,
CALM1, PDZD11, UVRAG, GALT, USP48, RPL36AL, ZNF28, TRPC6, DOP1A, DVL3, STK11, PURB, JUND, TRIM73, DEGS2, MRPL27, RHOB, LRRC3, TAF1, ARF5, TRAF6, DDX55, EXOC5, ERC1, MED19,
CACNG4, CBX8, NCAM2, NOSIP, FHOD1, TOP2B, MTCP1, ARHGEF10L, B3GAT3, MYORG, NME2P1, RASSF3, RC3H2, EEF2K, VASN, RPE, NSMCE4A, CAT, PARP16, ZNF534, ZNF138, CSMD3, SNCB, SETD4, TOX4,
TRBV5-6, MFAP3, CBX4, GALK1, TMEM174, RPL35A, IQSEC2, ERBB4, SCN4B, ZNF329, DIABLO, CBFA2T2, PI15, TNRC6C, SYNE2, DHRS4, ZNF565, MAPRE3, ZSCAN22, PCMTD1, PAPOLA, PIP4P2, RBBP7, RRS1, MOAP1,
CHD4, CCDC124, ZNF569, NDUFA8, ACTL6A, ZBTB1, MCCC1, TACR3, ENTPD8, ZNF230, TRIP4, ZNF875, DAPK2, USP31, ZNF320, KRT19, USP3, SETX, GPRASP1, TIPARP, OR6A2, IRX5, IRF3, ZNF223, DHX40,
NUBP2, ZNF12, ATP13A3, CLSTN2, EXT2, ASPSCR1, TLK2, CCNB3, INHBC, BACE1, DPF2, SYT13, BSPRY, TERF1, MED7, RPL18, ZNF225, SLC2A1, MSH6, RNPS1, TTC3, PPP1R9B, HDAC1, ZNF570, STX17,
PTGER3, SLC31A2, EDF1, PLPP4, ZNF77, NAPA, SEPTIN11, PSMD2, PRRT2, UBE2A, POLR2C, MORN2, TXNDC11, TCEAL4, ANKS3, ZNF454, RAMAC, ARMC1, MARK2, EGLN2, ARF6, ELOVL1, LSM14B, CD302, JPH1,
TAF1L, GRIK3, TRERF1, NADSYN1, ZNF613, ZNF274, CNOT1, ZCCHC8, FMR1, LYRM7, SCIN, UPF3B, KRT13, SRM, HOMEZ, DCP1B, UBE2G2, IRF2, SEC24D, ERCC6, LRRC27, RAB5C, ARSD, LDLRAD3, ZFAND1,
BTBD8, MRPL15, CX3CL1, ARHGAP4, PPP1CC, FBXO33, PPM1D, CCDC43, ESPNP, ALDOA, OTUB1, RINT1, PDLIM5, LRSAM1, TPRX1, DUSP13B, VKORC1, EXOC7, TSEN54, OR5AP2, ZDHHC17, PCYT1A, ABCD3, REPS2, KLRC4,
FUBP1, ZNF610, METTL3, TIMM8A, RUFY2, PCSK1N, TBL3, KTN1, HEATR6, ZNF45, GFM1, OR2B2, ZNF527, SLC27A6, VPS11, NAT9, DYRK2, CNOT3, MKNK1, ELOC, TFPT, OR7G1, CASKIN2, RFTN2, ATG4A,
TRIM2, ATXN2, ZP3, MPP7, NR2F6, TYRP1, TULP3, PEX10, POLE2, SIRT1, ZNF140, KATNIP, ABCB4, ZNF287, ZNHIT1, MAP3K13, RPS6KB1, ZNF468, PLK4, LRIG1, ZNF302, ZNF638, ABCB7, ZNF182, CEMP1,
PSG3, USE1, DNAJC9, COQ7, VHL, PLEKHA4, HIVEP3, MIPOL1, TSPAN9, SLC1A5, ZNF215, P4HB, KRT8, CIZ1, GARNL3, PSMC5, RNF103, RETREG3, MAGOH, ARHGAP17, RUSC2, TYW2, CLU, TRIM50, FAH,
SFTPD, BCAS3, DHX36, EHD1, LYSMD3, MRPS28, CLCN7, H2AZ2, ZNF585A, ZFP28, YEATS4, LYZ, ABRA, SLC25A45, LTB4R, ZBTB7A, RBM33, AGPAT2, PSMC6, ZMAT2, TAOK2, TIAL1, PC, COX8A, KNTC1,
PTPA, ZNF568, IFT80, VPS45, MSRB2, OXR1, RRN3, B3GNT1, GZF1, GDAP2, ZNF491, NDUFA5, CETN3, CST3, TRIM23, GABRA3, POLR2H, RNF121, MYO5C, SH3BGR, PKD1, RARA, DYNC2H1, ZNF616, PSMC3IP,
NAT10, GPX4, OLIG3, ARHGAP26, BLOC1S2, ZNF324, RSPH1, ACYP1, PPP1R2, RAB6A, DNAJC5, SSBP4, COG4, MEIS3, PTPN4, RALGPS1, HEMK2, PFDN4, SMARCA5, FNBP1L, TCTN2, CIAO3, FCHO1, RAB11FIP1, TIPIN,
PDK2, UBE2L6, GTPBP3, XKRYP7, CTCF, TRIM25, SETD1B, CCNQ, SNF8, GGCX, WDHD1, KIAA0232, RUVBL2, SIDT1, COQ5, AMH, TNKS2, FSTL4, CUL5, TRIM28, JUP, HP1BP3, TSSK1B, APPBP2, ARID1A,
CILP2, NCOA1, ACAD9, GET1, POLD2, SP3, EIF2B1, RBP2, EML5, VN1R1, KIN, GLRA4, ILKAP, SOD1, TSPYL1, MSH2, LIPA, TMEM80, TGFBRAP1, PRR12, MLLT10, GGA3, ZSCAN18, IRF7, SBNO1,
NSMCE2, MAX, ZNF768, SF3B3, ATF7IP2, HADH, SLC38A6, RAB14, CYB5R3, RAD52, FAM135A, RPAP3, AP4S1, NAP1L1, CNKSR1, FBXW2, TIMM8B, SLC35B1, ZBTB46, ADH5, TFRC, STARD10, CRAMP1, GPR68, NUP93,
POLK, PDHX, EML1, RPGRIP1L, REN, L2HGDH, NRF1, DHX38, THSD7A, FBXO42, SFXN3, ZNF10, SLC39A11, SLC39A3, ZER1, COLEC11, KLHL27, TCTN1, ZNF441, EDC4, ZRSR2, ABLIM3, ZNF394, TIMM9, SBNO2,
OR11H6, PANX3, TAF11, DBI, ATP7A, SSR3, PRR13, USF3, ZNF264, SSR4, CDYL2, ZGPAT, RPIA, NUP107, ATAD2B, BCL2L11, TMEM25, TK1, TMEM106A, SMAD1, VDAC2, GPRASP2, RAB1B, VPS13A, ELOB,
NEK6, OR4C13, SS18L1, ROGDI, ZSWIM5, RRAGC, FGD6, ZNF135, CIAPIN1, LMBR1, POLE3, HSBP1, SREBF1, RDH13, IGFBP2, VPS4A, SCAMP1, MAGI3, MTDH, ZNF800, CDH1, GTF2IRD2B, FAM120AOS, KCNC3, PRKCI,
BLCAP, NAIP, ZC3H10, CDKN3, TEX9, EXOSC6, GRN, GCG, PRLR, ARMC6, CSTF2T, PHF8, RPS26P10, CENATAC, THAP5, EMB, RGS1, LTB4R2, KGD4, ZNF786, PLEKHM1, WDR31, LCE3D, ANKRD16, RHOT2,
SLC1A4, COG8, CHMP4B, OGFR, UBAC1, ATP5MC1, MTPN, ZFX, ZNF415, PIK3R1, DHRS4L2, CD160, ANK3, CASK, TENT4B, ZNF680, BECN1, ZNF566, KRT8P12, ARFIP1, KRT18, ZNF174, TOR2A, MLXIP, ANKRD27,
FGFR2, LARGE1, EDA, OSBPL2, RNF10, BICDL1, RASA4, SLC33A1, RPS19, POR, IL17RC, PSG8, ZCCHC9, PIK3CA, ECD, BRCA1, KIFC3, RPLP0, VCPIP1, ATP11C, MAD2L1, PNPLA8, MDFIC, SSBP2, CEMIP2

Gene set: HCC1428
disease: adenocarcinoma (mammary gland primary) (Cell Line Ontology, CLO_0003637)
